Organism: Rattus norvegicus
Source: Gene Ontology annotations
Aspect: biological process
Evidence codes: IBA biological aspect of ancestor; IEA electronic annotation; IEP expression pattern; IMP mutant phenotype; ISO sequence orthology; ISS sequence or structural similarity

Genes annotated directly (14):
- Picalm (phosphatidylinositol binding clathrin assembly protein): involved in, IMP PMID:18842885; IEA; ISO
- Farp1 (FERM, ARH/RhoGEF and pleckstrin domain protein 1): involved in, IMP PMID:23209303
- Lrp4 (LDL receptor related protein 4): involved in, IMP PMID:17889837
- Bloc1s6 (biogenesis of lysosomal organelles complex 1 subunit 6): involved in, IEA
- Celsr2 (cadherin, EGF LAG seven-pass G-type receptor 2): involved in, IMP PMID:15296717
- Map6 (microtubule-associated protein 6): involved in, ISS; IBA; ISO
- Abitram (actin binding transcription modulator): involved in, IBA; IEA; ISO
- Mapk8ip2 (mitogen-activated protein kinase 8 interacting protein 2): involved in, IEA; ISO
- Sdc2 (syndecan 2): involved in, IEP PMID:11580899; IBA
- Mef2a (myocyte enhancer factor 2a): involved in, IMP PMID:16484498
- Mink1 (misshapen-like kinase 1): involved in, IMP PMID:21048137
- Trak2 (trafficking kinesin protein 2): involved in, IMP PMID:23395375
- Tmem106b (transmembrane protein 106B): involved in, ISS; IBA; ISO
- Trak1 (trafficking kinesin protein 1): involved in, IMP PMID:23395375

Genes annotated directly: involved in, ISO (8):
Btbd3, Ctnna2, Cyth2, Lrp8, Map2, Mapk8, Tet1, Vldlr

Genes annotated directly: acts upstream of or within, ISO (32):
Rere, Itgb1, Prex2, Klf7, Camk2a, Dcdc2a, Dvl1, Dact1, Sema3a, Dtnbp1, Gabrb3, Cdk5, Kidins220, Cacna1f, Fmn1, Bcas2, Rock2, Dclk1, Hprt1, Rbfox2, Slc32a1, Abi1, Abl2, Dscam, Cacna1a,
Elavl4, Fyn, Dcx, Slitrk5, Rac1, Slc11a2, Atp7a

Further genes annotated to more specific terms (35):
Atg7, Zfp365, Sult4a1, Ephb1, Cdc42, Hdac6, Phactr1, Shank1, Tpbg, Atg16l1, Dock10, Afdn, Myo5b, Dock4, Grip1, Ptn, Pten, Prmt3, Cc2d1a, Taok2, Wnt7a, Epha5, Igf2bp1, Dlg4, Pak3,
Septin7, Ephb2, Shank3, Ctnnd2, Cntnap2, Ephb3, Chrna7, Wasl, Nrp1, Dip2a

GO term: dendrite morphogenesis
The process in which the anatomical structures of a dendrite are generated and organized.
Identifier: GO:0048813
Parent terms: is a neuron projection morphogenesis; part of dendrite development; part of cell morphogenesis involved in neuron differentiation
Child terms with annotated genes: dendritic spine morphogenesis (21); dendrite arborization (17); basal dendrite morphogenesis (3); apical dendrite morphogenesis (1)
